# GOBP_AMINE_METABOLIC_PROCESS

Organism: Mus musculus
Source: MSigDB 2026.2.Mm, GO biological process

amine metabolic process

Members (99):
Abat, Agtr1a, Agtr2, Aldh2, Alpl, Amd1, Amd2, Aoc1, Aoc1l1, Aoc1l2, Aoc1l3, Aoc2, Aoc3, Atp2b4, Atp7a, Azin1, Azin2, Chka, Chrnb2, Comt, Crhr2, Cyp1a1, Cyp2d22, Dao, Dbh,
Ddc, Dhps, Dmgdh, Drd1, Drd2, Drd4, Ednra, Epas1, Fshr, Gata3, Gch1, Gde1, Gnat2, Gpr37, Grin2a, Hand2, Hdc, Hnmt, Hprt1, Htr1a, Htr2c, Inmt, Insm1, Itgam, Kl,
Ldc1, Ly6e, Maoa, Maob, Mdga1, Mecp2, Myo5a, Ndufs4, Npr1, Npy, Nr4a2, Nt5dc2, Oaz1, Oaz2, Oaz3, Odc1, Paox, Park7, Pebp1, Pnkd, Pnmt, Prg3, Prkn, Psg18, Rnf180,
Rtl4, Sardh, Sat1, Sat2, Satl1, Slc1a1, Slc6a3, Slitrk1, Smox, Sms, Snca, Sncaip, Sncb, Spr, Srm, Sult1a1, Tacr3, Tgfb2, Th, Tomt, Trh, Vcam1, Vhl, Vps35

Exact source: GO:0009308
